Denys-Drash syndrome
Homo sapiens, GenCC gene-disease validity submissions

Identifier: MONDO:0008682

Genes (1):
- WT1 (WT1 transcription factor): definitive (autosomal dominant, ClinGen) PMID:1302008 PMID:1655284; definitive (autosomal dominant, G2P) PMID:1302008 PMID:1327525; supportive (autosomal dominant, Orphanet) PMID:1655284
